Organism: Homo sapiens
Source: Enrichr library Jensen TISSUES
Set type: genes or proteins expressed in a tissue or cell type
Resource: http://tissues.jensenlab.org/

Genes (49):
- RUNX2 (RUNX family transcription factor 2)
- IBSP (integrin binding sialoprotein)
- TGFB1 (transforming growth factor beta 1)
- BMP2 (bone morphogenetic protein 2)
- JUN (Jun proto-oncogene, AP-1 transcription factor subunit)
- GTPBP4 (GTP binding protein 4)
- PSMC6 (proteasome 26S subunit, ATPase 6)
- CASP3 (caspase 3)
- WNT3A (Wnt family member 3A)
- MSX2 (msh homeobox 2)
- MAPK3 (mitogen-activated protein kinase 3)
- PTGS2 (prostaglandin-endoperoxide synthase 2)
- BMP7 (bone morphogenetic protein 7)
- BMP3 (bone morphogenetic protein 3)
- TNF (tumor necrosis factor)
- SP7 (Sp7 transcription factor)
- TNFRSF11B (TNF receptor superfamily member 11b)
- FOS (Fos proto-oncogene, AP-1 transcription factor subunit)
- IGF1 (insulin like growth factor 1)
- SPP1 (secreted phosphoprotein 1)
- SPARC (secreted protein acidic and cysteine rich)
- HSPB1 (heat shock protein family B (small) member 1)
- HSPB3 (heat shock protein family B (small) member 3)
- AKT1 (AKT serine/threonine kinase 1)
- CTNNB1 (catenin beta 1)
- FGF2 (fibroblast growth factor 2)
- SMAD5 (SMAD family member 5)
- NOG (noggin)
- VEGFA (vascular endothelial growth factor A)
- BMP4 (bone morphogenetic protein 4)
- IL6 (interleukin 6)
- NPNT (nephronectin)
- DLX5 (distal-less homeobox 5)
- MAPK14 (mitogen-activated protein kinase 14)
- HSPB2-C11orf52 (HSPB2-C11orf52 readthrough (NMD candidate))
- MAPK8 (mitogen-activated protein kinase 8)
- PTH1R (parathyroid hormone 1 receptor)
- PTH (parathyroid hormone)
- PTHLH (parathyroid hormone like hormone)
- TNFRSF11A (TNF receptor superfamily member 11a)
- BMP6 (bone morphogenetic protein 6)
- TNFSF11 (TNF superfamily member 11)
- COL1A1 (collagen type I alpha 1 chain)
- FGF13 (fibroblast growth factor 13)
- BGLAP (bone gamma-carboxyglutamate protein)
- TMEM119 (transmembrane protein 119)
- VDR (vitamin D receptor)
- ACP5 (acid phosphatase 5, tartrate resistant)
- TXLNG (taxilin gamma)

Gene list: MC3T3-E1_cell
